# Pparg (peroxisome proliferator activated receptor gamma) (part 3 of 7)

Organism: Mus musculus
Source: UniBind robust binding sites
Method: ChIP-seq peaks with a well-placed motif match, within 1000 bases of a transcription start site; from most of the collection's experiments

Genes with a site, most supported first, continued:
Zfyve1, Ltbp2, Eif2b2, Gm48382, Gskip, ENSMUSG00000103898, Ggps1, Psma2, Mrpl32, H4c11, Psmg4, Tmem14c, Mcur1, Jarid2, Cenpp, Nol8, Fam193b, Ctla2a, Gm49391, ENSMUSG00000044081, Zfp65, ENSMUSG00000112964, Lhfpl2, Hmgcr, Naip2,
Fhit, Gm47794, Gm23946, Gm49310, Gm48940, Chd8, Haus4, Irf9, Cma1, Sacs, Fdft1, Zfp395, Pbk, Trim35, 1700001G11Rik, Dock5, ENSMUSG00000114621, Ppp3cc, Akap11, Mir17hg, Gm49259, Ttc33, ENSMUSG00000087532, Slc1a3, Mir1907,
Has2, Atad2, Ago2, Slc45a4, Ly6e, ENSMUSG00000101132, Gm37042, Sack1h, Micall1, Josd1, Slc25a17, Srebf2, Naga, A4galt, Ppara, Selenoo, Gxylt1, Pus7l, Irak4, ENSMUSG00000116223, Copz1, Trap1, Txndc11, Zc3h7a, Mpv17l,
Pdxdc1, Tra2b, Etv5, Hacd2, Gm17900, Cblb, ENSMUSG00000102101, Ifnar2, Ttc3, ENSMUSG00000117289, Rnaset2b, Gm49721, Srrm2, ENSMUSG00000117488, Igfals, Chtf18, Rpusd1, Rhot2, Capn15, 1700022N22Rik, Axin1, Glo1, Gm49999, Zfp563, Gtf2h4,
ENSMUSG00000092368, Or1o4, Ptchd4, Lrrc73, Dlk2, Cnpy3, Tfeb, Arhgap28, Gemin6, Rhoq, Rock1, Slc39a6, Elp2, Iws1, Etf1, Pcdh1, Lars1, Dtwd2, Gm16283, ENSMUSG00000086600, Gm41724, Slc26a2, Csnk1a1, Sec11c, Gm15958,
Ptpn2, Ska1, Kcng2, Zfp407, Clcf1, ENSMUSG00000117873, Kdm2a, Bbs1, Eif1ad, Banf1, Ap5b1, Slc22a12, Zbtb3, 1110059E24Rik, Klf9, Ptar1, Rbp4, Gm23113, Entpd7, Ldb1, Pprc1, Borcs7, ENSMUSG00000092966, Itprip, Xpnpep1,
Gfra1, Upf2, Gm37340, Rsu1, Gm13270, Arl5b, Nsun6, Gm13377, Surf2, Surf1, Sardh, Gtf3c5, Gm13427, Pomt1, Lcn2, Rabepk, Phf19, Mrrf, Rbm18, Qtman, Gm13533, Wdsub1, Ppig, Hat1, ENSMUSG00000087176,
Zfp408, Hsd17b12, Fjx1, Arl14ep, ENSMUSG00000103562, Fam98b, Ctxn2, ENSMUSG00000087151, Adissp, Flrt3, Zfp1001, Eif2s2, Ahcy, ENSMUSG00000109877, Cnbd2, Gm37790, Oser1, ENSMUSG00000099632, Cse1l, Zbp1, Gnas, Fndc11, Mir3092, Fndc3b, Gm2979,
Gm43140, Bltp1, Wwtr1, Mme, Gm5847, Mfsd1, Trim59, Nmd3, Mrpl24, Msto1, Clk2, Krtcap2, Trim46, Adar, Snx27, Rfx5, Prpf3, Gm26594, ENSMUSG00000064796, Terc, Prkab2, Notch2, Phtf1, Phtf1os, Gm43435,
Synpo2, Gm43009, Larp7, Zgrf1, Elovl6, Gm35986, Pdlim5, Gbp2, Pkn2, 9530052C20Rik, Gm43646, Lmo4, Ccn1, Ctbs, Gng5, Cpne3, Wwp1, Usp45, ENSMUSG00000087049, Rngtt, Gm11934, Rars2, Orc3, Ndufb6, Nol6,
Xpa, Alg2, Sec61b, Fsd1l, Inip, Ift74, ENSMUSG00000085710, Plpp3, Acot11, Cyb5rl, Mrpl37, Czib, 9630013D21Rik, Gm12833, ENSMUSG00000028700, Mast2, Ipp, ENSMUSG00000094405, P3h1, Foxj3, Ppie, Akirin1, Adprs, AU040320, Ncdn,
Med18, Xkr8, Paqr7, Camk2n1, Pgd, Gm13071, Tmem201, Ints11, Cptp, Gm43519, Abcf2, Paxip1, Kcnk3, Ppm1g, Gm43852, Ctbp1, Mxd4, Plk-ps1, Gm43860, Wdr1, Gm42981, ENSMUSG00000105459, Gm43772, Atp8a1, Gm5108,
Gm43717, Srp72, Cenpc1, Parm1, Anxa3, Hnrnpd, ENSMUSG00000087611, Zfp605, Gm42797, Spring1, Rnft2, Ddx54, Rita1, Mapkapk5, Ppp1cc, Gm37415, Gtf2i, Limk1, Eln, ENSMUSG00000107318, Nsun5, Ephb4, Epo, ENSMUSG00000090873, Ints1,
Fbxl18, Usp42, Ubl3, Gm42642, Lsm8, ENSMUSG00000106874, Pot1a, Zfp398, ENSMUSG00000085412, Znrf2, Smarcad1, Mad2l1, Serbp1, Eif2ak3, Capg, ENSMUSG00000093964, Pole4, Gm17034, Rtkn, ENSMUSG00000085782, Antxr1, Gm44414, Rab43, Gm15612, Zxdc,
Prickle2, Frmd4b, Setmar, Gm6227, Adipor2, Wnt5b, Phb2, Emg1, Gm17089, Mgst1, Bmal2, Ndufa3, Rps9, Fosb, Ppp1r13l, Dedd2, Psmd8, Wdr62, ENSMUSG00000097509, Plekhf1, Zfp619, 2610021A01Rik, Zfp175, Ctu1, Mir7054,
Spty2d1, Gm32031, Asb7, Lins1, Rgma, Gm44507, Mrpl48, Rab6a, Fchsd2, ENSMUSG00000110239, Xntrpc, Xndc1, Rhog, Rrp8, Ilk, Gm44777, Slc68a2, Cdr2, Il4ra, Tufm, Zfp688, Ppp2r2d, Mapk1ip1, Pwwp2b, Syt8,
Map2k7, Gm49320, Arglu1, Mir7654, Abhd13, Lig4, Tnfsf13b, ENSMUSG00000109291, Ing1, Arhgef7, Arhgef10, Gins4, Letm2, ENSMUSG00000043794, Ppp1r3b, Ccdc110, Casp3, Primpol, Rwdd4a, Trappc11, Gm45242, Csgalnact1, Armc6, Sugp2, Cope,
Ddx49, Klhl26, Ocel1, Slc35e1, ENSMUSG00000097000, Gm45705, Dnajb1, Gm30606, Mt2, Thap11, Psmb10, Slc7a6os, Prmt7, Ddx19a, A330074K22Rik, Zfpm1, Spg7, Cdk10, Gm10722, Mir101c, Alkbh8, Kbtbd3, Aasdhppt, S1pr2, Carm1,
Gm7244, Tirap, Srpra, Foxred1, Stt3a, Gm26787, Or8g2, Ubash3b, ENSMUSG00000111462, ENSMUSG00000111511, Rpl26-ps6, Usp2, Gm47255, ENSMUSG00000110972, Ddx6, Arcn1, Gm5617, Rbm7, Pih1d2, Cib2, Peak1, Imp3, Commd4, Clk3, Glce,
Mir5133, Spg21, Aph1c, Gm17098, Tpm1, Dipk2a, Mrpl3, Atp2c1, Tex264, Rassf1, Rbm6, Ptpn23, Pdcd6ip, Clasp2, 5830454E08Rik, Gm47159, Gm2774, Praf2, Tfe3, Gripap1, Steep1, Nkrf, Rbmx, Lage3, G6pdx,
Fam90a1b, Apoo, Maged1, Morf4l2, Mcm3, Gm20587, Slc39a10, Gm17767, Nemp2, Osgepl1, ENSMUSG00000100202, Fzd5, Rufy4, Ttll4, Ankzf1, Atg9a, Gm19582, Ugt1a9, Scly, Cd55, ENSMUSG00000085526, Yod1, F730311O21Rik, Zbtb41, Rgs2,
Gm37731, Scyl3, Selp, Usf1, Casq1, Sdccag8, Lbr, Degs1, Slc30a1, ENSMUSG00000097416, Traf5, Gm26879, Cr1l, Myct1, Fbxo5, Mtfr2, Tube1, Fam229b, ENSMUSG00000065870, Snord3a, Slc29a3, Neurog3, Hnrnph3, Sirt1, A930033H14Rik,
2610008E11Rik, Tpgs1, Mbd3, Mob3a, Izumo4, Ncln, ENSMUSG00000112326, Dram1, Slc25a3, Kics2, Mir8105, Cd63, Ewsr1, Nudcd3, H2az2, Gm24000, Meis1, Wdpcp, Mdh1, Pank3, 4930597A21Rik, Irgm1, Gfpt2, 9530068E07Rik, Mfap3,
Fam114a2, Snap47, Jmjd4, Nlrp3, Cops3, Med9, Med9os, Cenpv, ENSMUSG00000055134, Pik3r6, Mir1934, ENSMUSG00000081333, Dvl2, Inca1, Txndc17, 4933427D14Rik, Gm57849, Tekt1, P2rx5, ENSMUSG00000018378, Akap1, Tob1, Ube2z, Mrpl10, Lrrc46,
Gm12348, Plekhh3, Wnk4, Ppy, Tmub2, Dcakd, Nmt1, Gosr2, C130046K22Rik, Ftsj3, Psmc5, Icam2, Kcnj2, St6galnac2, Mfsd11, Srsf2, Snhg20, ENSMUSG00000088529, Mir6516, Mafg, Foxk2, Gm47391, Cys1, ENSMUSG00000112171, Gm17056,
Nova1, Nubpl, Gemin2, Pnn, Lrrc9, Psen1, Gpatch2l, Gon7, Gm28051, Atg2b, Ppp2r5c, Hsp90aa1, Tedc1, Cdca7l, Gm47514, Zmynd11, AW209491, ENSMUSG00000085788, Zkscan4, ENSMUSG00000113770, Gm48188, Tbc1d7, Tpmt, Kdm1b, Zfp169,
ENSMUSG00000114526, Dapk1, Zfp874a, Gm38307, Krabd5, 4930525G20Rik, Slc12a7, Pdcd6, Ell2, Mtx3, Gfm2, Nsa2, Gm48070, ENSMUSG00000114307, Gm38397, 1700074H08Rik, Cep15, Cadps, Nudt13, Nek4, Arhgap22, Gm49081, Wdhd1, Socs4, Gm49150,
Gm43766, Ajuba, Cryl1, Il17d, Cab39l, Setdb2, Kpna3, Gm48299, Mir6950, Gm49417, Slc25a30, Gtf2f2, Uchl3, Ipo5, ENSMUSG00000087221, Wdr70, Nadk2, Mtmr12, Slc25a32, Dcaf13, Eif3h, ENSMUSG00000047807, Rnf139, Gm28976, Grina,
Hsf1, Adck5, Zfp647, Triobp, Ankrd54, Polr2f, 1700088E04Rik, Sun2, Gm16576, Rangap1, Gtse1, Tbc1d22a, Sco2, Tmem106c, Ccnt1, Racgap1, Atf1, Methig1, Gm49492, Pmm2, Tmem186, ENSMUSG00000093897, Nde1, Dgcr6, Dlg1,
Muc13, Ccdc14, Ndufb4, Zfp654, Cggbp1, Gbe1, Gm30790, Gm11146, Mx2, Prdm15, A630089N07Rik, Zdhhc14, Prkn, Tcte2, Gm49936, Riok2, Gm53028, Ppp2r1a, Flywch1, Traf7, Rab26os, Jpt2, Gm50367, Gm49864, Kctd20,
ENSMUSG00000117080, Pim1, ENSMUSG00000117376, Pde9a, Cyp4f13, Daxx, Csnk2b, Gpank1, Slc29a1, Tbcc, Sgo1, Lclat1, Ltbp1, Atl2, Mib1, Ttc39c, Trappc8, Mocos, Pfdn1, Tmco6, Hars1, Hars2, Arhgap26, Srfbp1, Gm19466,
C330018D20Rik, Mir378a, Arhgef37, ENSMUSG00000097324, Nedd4l, Gm50143, Psmg2, Cep76, Gm30889, Gm45871, Plaat3, Polr2g, Ddb1, Tkfc, Slc15a3, ENSMUSG00000118027, Tmem132a, Cdc37l1, Plgrkt, Gm50173, Pcgf5, Tbc1d12, Entpd1, ENSMUSG00000097740, Got1,
Pkd2l1, Elovl3, Wbp1l, Pdcd11, Atp5mk, Acsl5, Dclre1a, Nhlrc2, Zfp950, Dclre1c, ENSMUSG00000085818, Apbb1ip, Nelfb, Rabl6, Dnlz, Surf4, Stkld1, Ttf1, Urm1, Cercam, Odf2, St6galnac4, Rab14, ENSMUSG00000085201, Wdr38,
ENSMUSG00000085755, 1700057H21Rik, Gpd2, Pkp4, Hnrnpa3, Gm24574, Ube2e3, Nckap1, Calcrl, Acp2, ENSMUSG00000086206, Cd82, Gm10800, Ldlrad3, Thbs1, Gm13986, Rtf1, Mga, Usp8, Vps16, Pced1a, Pank2, Cds2, Jag1, Tasp1,
Kif16b, Gzf1, Gss, ENSMUSG00000085010, Scand1, Gm14221, Pcif1, Trp53rka, Rbm38, Ntsr1, Polr3k, Ca1, Gm43834, Skil, Fgf2, Exosc8, Alg5, Gm37131, Ccnl1, Mnd1, Pear1, Muc1, Ints3, S100a8, Gabpb2,
Gm16740, Ensa, Mrps21, C920021L13Rik, ENSMUSG00000087610, Rbm8a, Rnf115, Polr3c, Bcl9, St7l, Capza1, Strip1, ENSMUSG00000078604, Gm43746, Extl2, Slc30a7, Mettl14, Gm43010, Ostc, Gm43724, ENSMUSG00000097183, Spata1, Ptgfr, Mms22l, Klhl32,
Mdn1, Tzmp1, Topors, Rgp1, Clta, Erp44, Invs, Smc2, Smc2os, Gm12511, D630039A03Rik, Cdk5rap2, Mllt3, Cdcp2, 4933424M12Rik, Orc1, Prpf38a, Rad54l, AU022252, Pabpc4, Zmym4, Tent5b, Pnrc2, Dffa, Ube4b,
Faap20, Tmem240, 1500002C15Rik, Sdf4, B3galt6, Gm16008, ENSMUSG00000114430, Agap3, Acox3, ENSMUSG00000106538, Atp10d, ENSMUSG00000106735, Adgrl3, Cdkl2, Fam47e, Pkd2, Gm43855, Gbp9, Tgfbr3, Gm22557, Pigg, Gm43081, Dgkq, Srsf9, Adam1a,
Gm42878, Tctn1, P2rx4, Gm42907, Eif4h, Cux1, Ap1s1, Fbxo24, Cnpy4, Taf6, Trappc14, 6330418K02Rik, Zfp655, Rpa3, Umad1, Gm45062, Coxfa4, Cep41, Gm14532, Mkln1, Hoxa3, Gm28308, Tax1bp1, Gm43966, ENSMUSG00000108081,
Tmem150a, Ggcx, Pcgf1, Tia1, Gfpt1, Gm44207, Tmem43, Crbn, Brpf1, Hdhd5, Mir3098, Tspan9, Gm17088, Apold1, Plbd1, Pde6h, Dera, Gm43931, Stk38l, Tfpt, Prpf31, Zfp579, Zfp954, Trim28, Six5,
Ercc2, Xrcc1, Ethe1, Zfp575, Rabac1, ENSMUSG00000108523, Shkbp1, Sptbn4, Blvrb, Pld3, 2310022A10Rik, Zfp420, Gm26810, Cox6b1, Kctd15, Pnkp, A730056A06Rik, AU020206, Mfge8, Zfp710, Mesd, Gm49493, Rnf169, Chrdl2, Lamtor1,
Tomt, Tpp1, Ipo7, ENSMUSG00000085945, Psma1, ENSMUSG00000108359, Cog7, Gm44987, Sh2b1, Orai3, Nsmce4a, ENSMUSG00000109225, Glrx3, Gm45785, 4833411C07Rik, 3930402G23Rik, Naxd, Plat, Adam9, Fnta, Ppp2cb, Tnks, Gm45469, Irf2, Ing2,
ENSMUSG00000074357, Prmt9, Lsm6, Smad1, Tbc1d9, ENSMUSG00000074228, G430095P16Rik, Nfix, Trir, ENSMUSG00000110386, Nlrc5, Usb1, Cmtm3, Zfp90, Dhodh, ENSMUSG00000093124, Trappc2l, Galns, Map10, Coa6, Irf2bp2, Gm10715, Eif3g, Ldlr, ENSMUSG00000097155,
Ecsit, Eepd1, Gm48796, Hyou1, ENSMUSG00000111088, ENSMUSG00000110773, Ube4a, Rcn2, Hexa, Gm36033, Mindy2, Myo5a, Gsta4, Gm26377, Gm47430, Cox7a2, Zfp949, Aste1, Nek11, Pcbp4, Gm28959, Gpx1, Gm37401, Mir191, Acvr2b,
Higd1a, ENSMUSG00000111079, 1700048O20Rik, Gm49343, Tcaim, Limd1, 1810030O07Rik, Hprt1, Htatsf1, Haus7, Pola1, Klhl15, Heph, Hsf3, Gm14860, Timm8a1, Sh3kbp1, S100g, G530011O06Rik, Cops5, Terf1, Tram2, Gm28287, Gm7094, ENSMUSG00000099343,
Lmbrd1, Spata31e2, Imp4, Vma22, Kansl3, Gm42417, Inpp4a, Tbc1d8, ENSMUSG00000041878, Gm26352, Gm28323, Gls, Tmem237, ENSMUSG00000097573, Cyp20a1, Creb1, Idh1, Gm28818, Xrcc5, Cxcr1, Farsb, Wdfy1, Trip12, Fbxo36, Ugt1a6b,
Gpr35, Gm3551, Tmcc2, Rbbp5, 6030442K20Rik, Smg7, Dhx9, Teddm2, Mir8114, Suco, Mettl13, Nme7, Blzf1, Tiprl, ENSMUSG00000103242, Pea15a, Desi2, Gm38293, Disp1, Ltv1, ENSMUSG00000038491, Wasf1, Dnajb12, Ddit4, Lrrc20,
Ppa1, Slc25a16, Pbld2, Col18a1, Hcfc2, Nuak1, Gm47962, Ascl1, Nedd1, Cfap54, Metap2, Cep83, Cep83os, Nudt4, Btg1, ENSMUSG00000080347, Zfc3h1, Rab3ip, ENSMUSG00000112627, Lyz2, ENSMUSG00000112716, Usp15, ENSMUSG00000099088, F420014N23Rik, Suox,
Bloc1s1, Slc35e4, Thoc5, Znrf3, Ube2d-ps, A730071L15Rik, Ppp3r1, Prorsd1, ENSMUSG00000085165, Rtn4, Chac2, Sft2d1rt, Cyfip2, Zfp354a, Arf1, Nt5m, Rasd1, Rai1, Top3a, Smcr8, Gm45605, Rnf227, Tnfsfm13, Zfp3, Mnt,
Srr, Smg6, Prpf8, Rab34, ENSMUSG00000098840, Gm22883, ENSMUSG00000088184, Abcc3, Gm11522, Phb1, Snx11, Scrn2, Gm11592, ENSMUSG00000085586, ENSMUSG00000093004, Kctd2, Gga3, Mrps7, Grb2, Usp36, Gm11752, P4hb, Pcyt2, Csnk1d, Gm3625,
Hs1bp3, Trib2, ENSMUSG00000097580, Ntsr2, Cpsf3, ENSMUSG00000062352, Rrm2, Meox2, Dnajb9, Mir5627, Gm22973, Mis18bp1, Arf6, Actr10, Fut8, ENSMUSG00000112150, Atp6v1d, Eif2s1, ENSMUSG00000113776, Tshr, Atxn3, Ighd, Arid4b, Uqcrfs1, Foxc1,
Serpinb6b, Diras2, Drd1, Slc35d2, Gm17039, Gm28044, Zfp953, Cep72, Cmya5, Jmy, AW495222, Gm15907, Tmem171, ENSMUSG00000097828, Srek1ip1, Nnt, ENSMUSG00000116207, Nim1k, Gm11100, Rpl15, Nkiras1, Gm21738, ENSMUSG00000114352, C130012C08Rik, Dennd6a,
Arhgef3, Sh3bp5, Gm15512, Prxl2a, Gm48933, Fbxo34, Ktn1, 4930447J18Rik, Gm49076, Abhd4, Psme2, Rabggta, Cideb, Eef1akmt1, 1700039M10Rik, Ebpl, Rnaseh2b, Elp3, Slc39a14, Obi1, Clybl, Rpl37, Gm26416, Laptm4b, Deptor,
Ntaq1, Gm49356, Mir6953, Spatc1, ENSMUSG00000092920, ENSMUSG00000115946, Sharpin, Maf1, Tonsl, Cby1, Fam227a, Rbx1, Mirlet7b, Gm49173, Kansl2, ENSMUSG00000091050, Bcdin3d, Tmt1a, Tmt1a2, Aaas, Gm36246, Coro7, Gm16861, A930007A09Rik, Cebpd,
Klhl22, Pak2, Tfrc, Fam162a, Mix23, Gtpbp8, Bbx, Riox2, Mrps6, Slc5a3, Gm49711, Lca5l, B230307C23Rik, ENSMUSG00000097874, ENSMUSG00000023795, 4930548J01Rik, Rnaset2a, Gm49673, Pacrg, Slc22a3, Pdcd2, Chd1, Gm50433, 9530082P21Rik, Flywch2,
Zfp598, Ube2i, Ciao3, Gm49801, Angptl4, Gm50336, Ddx39b, Gm22589, Trim26, Enpp4, Rpl7l1, Gm20517, Bysl, Med20, Tomm6, Tomm6os, Foxp4, Plin3, Rpl36, Rfx2, Gtf2f1, ENSMUSG00000109739, Gm36201, Myl12b, Gm25406,
Dpy30, ENSMUSG00000117361, Gm1976, ENSMUSG00000063087, Mkx, ENSMUSG00000117356, Mpp7, Thoc1, Gprasp3, Ss18, Galnt1, Epb41l4a, Snhg4, Cxxc5, ENSMUSG00000118257, ENSMUSG00000085289, Fem1c, Gm49973, Tcof1, ENSMUSG00000093026, Ctif, ENSMUSG00000117842, Rps6kb2, Rela, Cdc42ep2,
Gpr137, Bad, Stip1, Rcor2, Snora57, 1810009A15Rik, Mir5136, Gm49416, Osbp, ENSMUSG00000086213, Gda, Trpm3, Pabir1, Smarca2, 9130016M20Rik, Lipa, Ifit1, Ifit1bl2, Pank1, Myof, Arhgap19, Mms19, Cwf19l1, Cnnm2, Nt5c2,
Sh3pxd2a, Sfr1, Zdhhc6, Vti1a, Fam107b, Stam, Stamos, ENSMUSG00000086779, 0610009E02Rik, Surf6, Wdr5, Set, 9330198N18Rik, Lrsam1, Nr6a1, ENSMUSG00000054181, Dgkz, ENSMUSG00000087018, Prr5l, Kif18a, Fibin, Spred1, Ehd4, ENSMUSG00000087405, Gpcpd1,
ENSMUSG00000085504, Raly, a, Gm17581, 6430550D23Rik, Gm25187, Ift52, Ada, Wfdc3, Prex1, Gm20490, Stx16, Atp5f1e, Nceh1, Gm23796, Noct, Lhfpl6, Gm42901, Selenot, Shox2, ENSMUSG00000102677, Gm35584, Gm37256, Rapgef2, Tmem131l,
Cd1d1, Gm19439, ENSMUSG00000093390, Gm16048, S100a3, S100a6, Pi4kb, Arnt, BC028528, Bola1, Ankrd35, Slc25a24, Gm19391, Vav3, Agl, Dpyd, Gm43354, Egf, Ppa2, Gm43254, Adh4, Gbp7, Gm43618, Zranb2, ENSMUSG00000105834,
Manea, Casp8ap2, Gba2, Exosc3, Gm829, Trmo, Tgfbr1, Abca1, Klf4, Txn1, Mir455, Acer2, Gm12609, Fam151a, Gm12746, Nrdc, Ttc39a, Ttc39aos1, Foxd2, Foxd2os, Lrrc41, Uqcrh, Eif2b3, Ppih, Mycl,
ENSMUSG00000083104, Gnl2, Ago1, Phc2, Pum1, Rcc1, Ptafr, Ahdc1, Rps6ka1, Zfp593, Man1c1, Usp48, Tmem82, Plod1, Mad2l2, Cenps, Gm13067, Gm23405, Tprg1l, Krit1, Ankib1, Cyp51, Gtpbp10, ENSMUSG00000081242, 1700096K18Rik,
Gm43142, Yes1, Bod1l, Lap3, Dhx15, Sepsecs, ENSMUSG00000106706, Rasl11b, Cep135, Aasdh, Ythdc1, Cxcl9, Septin11, Gm43173, Coq2, Gtpbp6, Hscb, Chek2, Pitpnb, ENSMUSG00000099219, Gm27680, Lhfpl7, Mlec, Suds3, ENSMUSG00000086047,
Slc8b1, Camkk2, Gm43684, AI480526, Gm43756, Gm42989, Vgf, Zkscan1, Zfp157, Gper1, Micall2, Rac1, Eif2ak1, Tecpr1, Gm43267, Arpc1a, Tfpi2, Col1a2, Gm43921, Ppp1r9a, Cav1, Bpgm, Tas2r126, Gimap5, Avl9,
St3gal5, Sh2d6, Tet3, Nfu1, Arhgap25, Aplf, E230015B07Rik, Eefsec, ENSMUSG00000107561, Kbtbd12, Gm43937, ENSMUSG00000045095, Rpl36-ps12, Edem1, Raf1, ENSMUSG00000042087, Foxj2, Clec4b1, Nop2, Fgfr1op2, Ints13, Gm44973, U2af2, Zfp444, 1810019N24Rik,
Ccdc8, Pinlyp, B9d2, Hnrnpul1, ENSMUSG00000077711, Zfp36, Samd4b, Fam98c, ENSMUSG00000099098, Ggn, Yif1b, Gm44632, Zfp568, Pepd, Gm44816, Gas2, Gm38393, Snrpn, Snurf, Synm, Gm44808, Cib1, Gdpgp1, Ccdc83, Thap12,
ENSMUSG00000086477, Cavin3, Rps13, Tial1, Chst15, Dock1, Stk32c, Lrrc27, Gm45328, Phrf1, Cd151, Ctsd, Tssc4, Slc9d1, Dcun1d2, ENSMUSG00000107742, Gm16350, Agpat5, Tm2d2, Pofut3, Wrn, Eri1, Cldn23, Fat1, Nek1,
Atp13a1, Slc25a42, Crtc1, Lsm4, Mrpl34, Zfp961, Cherp, Med26, Smarca5, Gm19935, Irx6, Polr2c, Katnb1, Sntb2, Nfat5, Clmb, Casp12, Mmp13, Jrkl, Endod1, Chordc1, Zfp558, Gm24067, Pde4a, Cdkn2d,
Vps11, Kmt2a, Man2c1, Man2c1os, Stoml1, Nptn, ENSMUSG00000111147, Polr2m, Rab27a, Gnb5, Plscr1, Pik3cb, Dbr1, Naa80, Ndufaf3, ENSMUSG00000103103, ENSMUSG00000092915, Trex1, Nme6, ENSMUSG00000070282, Gm10030, Exosc7, Zdhhc3, Sacm1l, Slc35a2,
Pqbp1, Timm17b, Xiap, Prr32, Rtl8a, Dkc1, Yipf6, Mir6383, A230072E10Rik, Rbbp7, Lypla1, Gm37988, Tram1, Tmem14a, Smap1, Gm26145, Actr1b, 1700066B17Rik, Il18rap, Sf3b1, Abi2, ENSMUSG00000088973, Fastkd2, Mdh1b, ENSMUSG00000104497,
Gm37959, Prss56, Ift54, Fam174a, Pam, Gm26080, Srgap2, Fam72a, Cdk18, Gm29629, Sox13, Gm28441, Csrp1, Ivns1abp, Tsen15, Gm37648, Fam20b, ENSMUSG00000103383, Tada1, Pogk, Tmco1, Mgst3, Ddr2, Fcgr4, Usp21,
Or10aa1, Rgs7, Zbtb18, Sde2, Tmem63a, ENSMUSG00000097845, D730003I15Rik, G0s2, Gm37334, Katna1, Phactr2, Fuca2, Ifngr1, Rwdd1, Traf3ip2, Gtf3c6, ENSMUSG00000111171, Cdh23, Bcr, Mif, Pofut2, Gm10941, Gm49325, Arid3a, Polr2e,
Dazap1, Creb3l3, Mir1191b, BC025920, Appl2, Syn3, Eea1, Gm34574, Cep290, Tmtc3, Bbs10, Gm4129, Ctdsp2, Nab2, Naca, Pik3ip1, Gm12592, Tbc1d10a, Fignl1, ENSMUSG00000104244, Sanbr, Cimip6, Mir103-1, Nudcd2, Hmmr,
Ccng1, Rufy1, Cdkl3, Kif3a, A430108G06Rik, Gm22603, Trim17, H2ac25, H2bc26, ENSMUSG00000106175, Zkscan17, 4933439C10Rik, 4930412M03Rik, Usp22, Elac2, Map2k4, Gas7, Bacc1, Vmo1, Pfn1, Ggt6, Tlcd2, Crk, Doc2b, Rflnb,
Nxn, Trarg1, Trp53i13, Unc119, Zfp207, Pex12, Tubd1, Rps6kb1, Trim37, Gm11491, Rsad1, Gm11521, Osbpl7, Npepps, Gpr179, Mllt6, Cisd3, B230217C12Rik, Rapgefl1, Hdac5, Mir8101, Ccdc43, Map3k14, ENSMUSG00000078635, ENSMUSG00000085733,
Plekhm1, Nsf, Ace, Snord104, Gm22711, ENSMUSG00000105884, Tex2, Prkar1a, Trim80, Sumo2, Srp68, Engase, Rab10os, Pfn4, Fam228b, Wdcp, Pum2, Pdia6, Zfp277, Psma6, Pole2, Gm47545, ENSMUSG00000052673, Sos2, Nin,
Dhrs7l, Exd2, Mideas, Cipc, Gm47439, Cpsf2, Ndufb1, Rin3, Serpina3c, Papola, Cdc42bpb, Gm15995, Brf1, Larp4b, Gm11292, Rpp40, Gm48746, Nedd9, Gm47805, Gm47460, ENSMUSG00000053181, Ippk, Gadd45g, Thoc3, Nsd1,
Prr7, Tmed9, B230219D22Rik, Hnrnpk, Rmi1, Ercc6l2, Gm47513, Gm49230, Uqcrb, Ramacl, Gm28557, Zfp58, Gm34388, Btf3, Gm9828, Smn1, Cwc27, Plpp1, ENSMUSG00000088814, Rpp14, Gm49355, ENSMUSG00000084541, Rarb, Gm48162, Ndst2,
Kat6b, Dusp13b, Rps24, Wnt5a, Stab1, Hacl1, Btd, Gm49387, Ankrd28, Rgr, Gm21010, Cnih1, Gm18962, Ndrg2, Gm43434, Nynrin, Parp4, Ska3, Mrpl57, Gm48449, 9930012K11Rik, Med4, Esd, Naa16, Gm48972,
ENSMUSG00000085133, Gm33299, Oxct1, Rai14, Zfp622, Gm49313, Atp6v1c1, Emc2, Gm10373, Ptk2, Gm49066, Gm28069, Cpsf1, Gpt, Gcat, Pdgfb, Mief1, Tob2, Cpne8, Cers5, Lima1, ENSMUSG00000077443, Dip2b, Slc4a8, Spryd3,
Rogdi, Eef2kmt, Usp7, ENSMUSG00000076258, Dnm1l, Ube2l3, Comt, Heg1, Itgb5, Wdr5b, Adprh, ENSMUSG00000097576, Ift57, Cmss1, Chmp2b, Jam2, Hmgn1, Scaf8, Tmem242, Ezr, Sft2d1, 4930506C21Rik, Gm49987, Airn, Psmb1,
Zfp948, Msrb1, Antkmt, Rab40c, Kifc5b, Cuta, Srpk1, Mapk14, Srsf3, Gm16196, H2-K2, Prrc2a, Gm17705, Nrm, H2-M3, Cd2ap, Supt3, Ppp2r5d, Bicral, Zfp119b, Spast, Cebpzos, Zeb1, ENSMUSG00000103138, Rab18,
Rprd1a, Wdr33, Map3k2, Matr3, Adrb2, Napg, Rnmt, Mims1, Poli, Katnal2, Setbp1, Ptgr3, Mrpl21, Ighmbp2, Cd248, LOC132660285, Znhit2, Mark2, Spindoc, Rtn3, Rab3il1, Fads2, Carnmt1, Gm20616, Rfx3,
Ak3, Asah2, Rnls, Ifit3b, Tctn3, Ubtd1, Scd2, Scd1, Fbxw4, Fbxl15, Gm24610, Sufu, Gm6967, Gm22271, Eno4, Prpf18, ENSMUSG00000082871, Hacd1, Pnpla7, Mrpl41, Tubb4b, Uap1l1, Fut7, Paxx, Kcnt1,
Sec16a, Adamtsl2, Ralgds, Spaca9, Pkn3, Dolpp1, Rpl12, Slc2a8, Gm25081, ENSMUSG00000108210, Zeb2os, Tnfaip6, Gm25489, Nr4a2, Marchf7, Psmd14, ENSMUSG00000086881, Zdhhc5, Phf21a, Tspan18, Alkbh3, Gm13872, Fbxo3, 4931422A03Rik, Hipk3,
Eif3m, ENSMUSG00000096764, Snap23, Zscan29, Pdia3, Catsper2, Serf2, Mfap1b, Spata5l1, Fahd2a, Zc3h8, Rassf2, Kif16bos, Snrpb2, Snx5, Mgme1, Dtd1, Xrn2, Asxl1, 2500004C02Rik, Mapre1, Bpifb5, Pigt, Elmo2, Znfx1,
Zfas1, ENSMUSG00000098430, Spata2, Gm52960, ENSMUSG00000078872, Gm14403, Ogfr, Arfgap1, Zfp512b, Pcmtd2, Gm37640, Fxr1, Gm43077, Schip1, 6430573P05Rik, Gm43714, ENSMUSG00000104333, Dpm3, Jtb, Psmb4, Tnfaip8l2, Wars2, Slc16a4, Rbm15, Sars1,
Stxbp3, Pdp1, 1700123M08Rik, Rusc2, Glipr2, Tdrd7, Gm12530, Snx30, Akna, 8030451A03Rik, Mpdz, Nfib, Cer1, Ttc39b, Plin2, Tusc1, Junos, Mknk1, Ebna1bp2, Cfap57, Zfp691, Zmpste24, Snip1, Gm12941, Zmym6,
Khdrbs1, Wasf2, Ubxn11, Cep85, ENSMUSG00000082711, C1qc, Hspg2, Hp1bp3, Ddost, Cda, ENSMUSG00000048406, ENSMUSG00000081838, ENSMUSG00000028590, Icmt, Dffb, Cep104, Plch2, Slc35e2, Acap3, Pusl1, Steap1, Orc5, 6030443J06Rik, Slc35f6, Mir5625,
Mrpl33, Mir7036b, Afap1, Sorcs2, Tmem128, 9230114K14Rik, Pgm2, 1700071G01Rik, Rufy3, Dck, Slc4a4, Ankrd17, 2010109A12Rik, Ccni, Enoph1, Pcgf3, P2rx2, Ddx51, Noc4l, Gm43335, Rpl37rt, ENSMUSG00000081282, Taok3, Gm43274, Pheta1,
ENSMUSG00000104719, Gm15846, A930024E05Rik, Cfap251, Gm42651, Abcb9, Gtf2h3, Eif2b1, Gm42838, Crcp, Sh2b2, Snx8, Lfng, Iqce, Aimp2, ENSMUSG00000079109, Gm23995, ENSMUSG00000054622, Tes, St7, Agk, Gimap1, Gm28053, Gm15402, A430078I02Rik,
Gmcl1, Gm44036, Chchd4, ENSMUSG00000108574, Ccdc174, Gm44712, Gm44220, ENSMUSG00000084157, Gm43948, Gm43935, Arpc4, Tatdn2, Rpl32, Spsb2, Mrpl51, Ncapd2, Klra7, Gm43982, Wbp11, BC049715, Lmntd1, Sinhcaf, Resf1, Zfp418, Clcn4,
Mir5620, Zfp110, Lig1, Zswim9, Selenow, Bicra, Irf2bp1, Cblc, Zfp180, Cyp2t4, Zfp780b, E130208F15Rik, Psenen, U2af1l4, Gm49396, Uba2, Gpatch1, Ap2a1, Tulp2, Gm45808, Nucb1, Selenos, Gm45081, Arrdc4, Det1,
ENSMUSG00000108791, Aen, Gm44815, Polg, ENSMUSG00000108599, Rccd1, Sec11a, Ccdc90b, Ddias, Ints4, Gm23479, Uvrag, Gm45185, Gdpd5, Anapc15, Ampd3, Zbed5-ps, Bmal1, Far1, Vps35l, Gm39090, Zfp668, Gm32816, Sec23ip, Gm44672,
Wdr11, Oat, Cfap46, Ptdss2, Muc2, Stxbp2, Gm45411, Gtf2e2, ENSMUSG00000049476, Dusp4, ENSMUSG00000054247, Vps37a, ENSMUSG00000110409, Cfap97, ENSMUSG00000064508, ENSMUSG00000110594, Rpl18a, Pgls, Fam32a, Ap1m1, Arhgap10, ENSMUSG00000097882, Gm45714, Gm27048, Misp3,
Mir1199, Trmt1, Rnaseh2a, Rps13-ps1, ENSMUSG00000090778, Crnde, Bbs2, Gm45774, Got2, Cmtm4, Tradd, Fbxl8, Fcsk, Mir1957b, Vat1l, ENSMUSG00000110592, Hsbp1, Gm38379, Map1lc3b, Zcchc14, Mir7237, Chmp1a, Spata33, Birc2, Birc3,
Cep57, Fam76b, Anln, Chek1, C1qtnf5, Nlrx1, Slc37a4, Gm47231, Gm47828, Poglut3, Acat1, Dmxl2, Neo1, Gm34424, Dennd4a, ENSMUSG00000095738, Herc1, Gtf2a2, Lipc, Ccpg1, Ube3d, Bcl2a1d, Gm37560, Gm29395, Tfdp2,
ENSMUSG00000102097, ENSMUSG00000101452, Abhd14b, Gm23856, Celsr3, Dhx30, Gm42470, Gm45897, Gorasp1, Ttc21a, Xirp1, Gm47136, Clec3b, Cask, Fundc1, Ube2a, Elf4, Enox2, Mir351, Mir503, Mir503hg, Prrg3, Naa10, ENSMUSG00000015290, Slc10a3,
Ar, ENSMUSG00000073051, Pin4, Ercc6l, Cox7b, Fam120c, Lactb2, Eya1, Prim2, 1700001G17Rik, Gm38049, ENSMUSG00000101702, Myo1b, ENSMUSG00000099719, Bmpr2, Mettl21a, Ccnyl1, 2810408I11Rik, Arpc2, Gm15178, Gmppa, Epha4, ENSMUSG00000104423, Itm2c, Gm38365,
Sned1, ENSMUSG00000089169, Rassf5, Mdm4, Gm29257, Chi3l1, Platr1, Nav1, Cfh, Tpr, Odr4, Rnf2, Gm38009, Gm28512, ENSMUSG00000064860, ENSMUSG00000049881, Rasal2, Klhl20, Fmo4, Gm37644, Gorab, Uck2, ENSMUSG00000102909, Dusp12, Gm26620,
ENSMUSG00000099119, Mpz, Sdhc, Arhgap30, Dcaf8, Opn3, Chml, Mir6904, Cnih4, BC085271, ENSMUSG00000104419, Flvcr1, Pacc1, Plekhg1, Lrp11, Sash1, ENSMUSG00000112146, Map3k5, ENSMUSG00000111447, Ahi1, Gm36908, Zbtb24, Armc2, 1700016J18Rik, Herc4,
ENSMUSG00000045391, Reep3, Gm5779, Gucd1, Gstt4, Smarcb1, Zfp280b, Pcnt, Col6a2, Col6a1, Gm22871, Cfap410, Rrp1, Plpp2, Pwwp3a, Rexo1, Sppl2b, Lsm7, Lmnb2, Gadd45b, Sgta, Tjp3, Cactin, Tektip1, Slc41a2,
Prdm4, Mir7688, Gm18391, Atp2b1, Galnt4, Gm48768, LOC118567817, Ppp1r12a, Gm19005, Atxn7l3b, ENSMUSG00000097185, Cct2, Rap1b, Gm47972, Stac3, Gm17201, Sf3a1, Ccdc157, C1d, ENSMUSG00000077621, ENSMUSG00000092626, Vrk2, Stc2, Ttc1, Med7,
Cdc42se2, Hint1, ENSMUSG00000082180, Gm2a, Atox1, Zfp39, ENSMUSG00000086063, Aldh3a1, Tnfsf13os, Chrnb1, Kctd11, Mir497b, Mir497, Xaf1, Ube2g1, Hic1, Ovca2, Abr, Nufip2, Supt6, Sdf2, Lgals9, Suz12, Rhot1, Tmem98,
Ccl2, Ccl12, Myo19, Pigw, Brip1, Brip1os, Ints2, Vmp1, Ptrh2, Mtmr4, Rnf43, ENSMUSG00000108634, 4930556N13Rik, Gm11574, Kpnb1, Pcgf2, Mien1, Cdc6, Atp6v0a1, Itgb3, Dcaf7, Cep112, Btf3-ps13, Tmem94, Trim47,
Prpsap1, Prcd, Jmjd6, Mettl23, Gm11730, Gm11729, ENSMUSG00000088670, Chmp6, 0610009L18Rik, Actg1, Nploc4, Aspscr1, Wdr35, ENSMUSG00000057160, Kidins220, ENSMUSG00000113774, Bcap29, Ccdc71l, Gm24922, Gm36971, Sptssa, Mia2, Gm18113, F730035M05Rik, Gm47053,
Zfp410, Gm47484, Acyp1, Adck1, Gm5655, Ppp4r3a, D130020L05Rik, Lgmn, Golga5, Slc25a29, Zfp839, Asb13, Lgals8, Lyst, B3galnt2, Vps41, Elmo1, H4c2, ENSMUSG00000075029, ENSMUSG00000082861, Tubb2a, Riok1, Cage1, Gfod1, Rnf144b,
Ptpdc1, Fam120a, Fgd3, Tspan17, Pdlim7, Smad5, ENSMUSG00000098614, Ubqln1, Zfp493, Gm47902, Gm47469, 9330111N05Rik, Gm4211, Polr3g, Mblac2, Gm46432, Scamp1, Rad17, ENSMUSG00000052293, ENSMUSG00000078941, ENSMUSG00000114846, Sgtb, Abhd6, Kctd6, Ptprg,
Ecd, Fam149b, Pofut4, Vcl, ENSMUSG00000084940, Vdac2, Gm52995, Anxa11, 4933413J09Rik, Glt8d1, Spcs1, Capn7, Gm49101, ENSMUSG00000115275, Ddhd1, Mir5131, Tmem260, Mrpl52, Cdadc1, Prss52, 4930471C04Rik, Hr, Dgkh, ENSMUSG00000093684, Cnmd,
Diaph3, Mir5130, Kctd12, Mycbp2, Mir6391, Dnajc3, C6, Gm10250, ENSMUSG00000114998, Gm2150, Gm49095, Nipbl, Trio, Sdc2, ENSMUSG00000097232, Eif3e, Derl1, Fbxo32, Gm15943, Trappc9, ENSMUSG00000088128, Gm17271, Rpl8, Card10, Adsl,
Samm50, Parvg, Nup50, Ttc38, Zbed4, Pim3, Mapk11, Ncaph2, Arsa, 9430014N10Rik, Rhebl1, Tuba1b, Tuba1a, Gm49450, Nckap5l, Aqp2, Gm49494, Soat2, Mir148b, Nmral1, Snai2, ENSMUSG00000116324, Prkdc, Mcm4, ENSMUSG00000116936,
Alg3, Eef1akmt4, Eef1ece2, Acap2, ENSMUSG00000098403, Gm26419, Zfp148, Pdia5, Hspbap1, Rabl3, Gtf2e1, Cip2a, Dzip3, Gm25986, 4930453N24Rik, Gm32624, Scaf4, Gm49625, Brwd1, Synj2, Dynlt1b, Zfp51, Gm49691, Zfp946, Gm53023,
Gm16275, Prss22, Nherf2, Gm50274, Rpl10a, Gm49889, ENSMUSG00000066170, Gm50108, Akap8, Adamts10, Agpat1, Ddr1, Flot1, Mir1894, H2-T24, Polr1has, Polr1h, Polh, Xpo5, Tjap1, Abcc10, Cul7, Pex6, Arrdc5, Lonp1,
Adgre1, Fer, Ppp4r1, Lbh, Gm50042, Bambi, Usp14, Fam13b, Ankhd1, Spry4, Iigp1c, Smim3, Pcyox1l, Afg3l2, Spire1, Cep192, 4930549G23Rik, Gm8887, BC031181, Gm50313, Dym, Pias2, Atp9b, 4930445N18Rik, Gstp1,
Mir6986, Drap1, AI837181, Snx32, Slc25a45, Pola2, Tm7sf2, Sac3d1, Macrod1, ENSMUSG00000099923, Slc3a2, Wdr74, Taf6l, Hnrnpul2, Ttc9c, Fads3, Mir6993, Tmem252, Dmrt2, 2610016A17Rik, ENSMUSG00000076300, Kif20b, Gm27042, Avpi1, Loxl4,
Cutc, Cox15, Erlin1, Bloc1s2, Scd3, Kazald1, Gm55328, Gm30381, Csf2ra, Usp6nl, ENSMUSG00000118578, Pter, Msrb2, Glt6d1, Gpsm1, Ak8, Miga2, Fnbp1, Ciz1, Cdk9, Mir2861, Mir3960, Gm13491, Cytip, ENSMUSG00000086603,
Gm13656, Btbd18, Med19, Tmx2, Gm28635, ENSMUSG00000099206, Accs, Ttc17, Iftap, Cd44, Gm13869, 4930547E08Rik, Dnajc24, ENSMUSG00000074981, Lgr4, Rad51, Gchfr, Tyro3, Mapkbp1, Tubgcp4, Ctdspl2, Mageb3, Sord, Slc30a4, Dut,
Shc4, Galk2, Gabpb1, Snrnp200, 1810024B03Rik, Atrn, ENSMUSG00000085566, ENSMUSG00000086831, Tmx4, Snap25, Gm14092, Thbd, Sdcbp2, Slc52a3, Id1, Map1lc3a, Epb41l1, 4930405A21Rik, Gm25129, Gm14201, Gm14220, Gm826, Mybl2, Snx21, Zswim1,
Ddx27, Gm25878, ENSMUSG00000087684, Ptpn1, Mocs3, Dpm1, ENSMUSG00000093752, Rab22a, Gnasas1, ENSMUSG00000098342, ENSMUSG00000098535, 4921531C22Rik, Lsm14b, Osbpl2, Zgpat, Tpd52, E2f5, Tbl1xr1, Spry1, Hspa4l, ENSMUSG00000102715, 4930577N17Rik, Gm37170, Aadac, B3galnt1,
Golim4, Plrg1, Fbxw7, Mef2d, Gm43737, Mtx1, Flad1, Rps27, ENSMUSG00000085956, Lysmd1, Scnm1, Mcl1, Fmo5, Gm42820, Gm29560, ENSMUSG00000098108, ENSMUSG00000089664, Cyb561d1, S1pr1, Gm9889, ENSMUSG00000104902, Gm43157, Fam241a, Casp6, Cisd2
